# Charcot-Marie-Tooth disease type 1F

Organism: Xenopus tropicalis
Source: Alliance of Genome Resources disease annotations
Evidence codes: IEA electronic annotation

A Charcot-Marie-Tooth disease type 1 that has material basis in mutation in the NEFL gene.

Associated genes (1):
- nefl (neurofilament light chain): implicated via orthology, IEA based on NEFL (Hsa)

Identifier: DOID:0110149
Synonyms: Charcot-Marie-Tooth disease, demyelinating, type 1F; Charcot-Marie-Tooth neuropathy, type 1F; CMT 1F; CMT1F
Parent terms: is a Charcot-Marie-Tooth disease type 1; is a autosomal dominant disease; is a autosomal recessive disease
